GO term: regulation of muscle filament sliding speed
Species: Sus scrofa
Database: Gene Ontology annotations
Description: Any process that modulates the velocity of muscle filament sliding.
Identifier: GO:0032972
Parent terms: is a regulation of muscle filament sliding; is a regulation of biological quality
Aspect: biological process
Evidence codes: IEA electronic annotation

Genes annotated directly (1):
- TNNC1 (troponin C1, slow skeletal and cardiac type): involved in, IEA
